microRNA set: GO0021549 cerebellum development
Species: Mus musculus
Database: miEAA, miRWalk GO mature

microRNAs (25):
mmu-miR-541-5p, mmu-miR-124-3p, mmu-miR-34b-5p, mmu-miR-301b-3p, mmu-miR-362-5p, mmu-miR-223-3p, mmu-miR-181a-5p, mmu-miR-30e-5p, mmu-let-7b-5p, mmu-miR-15a-5p, mmu-miR-425-5p, mmu-miR-149-5p, mmu-miR-9-5p, mmu-miR-324-3p, mmu-miR-758-3p, mmu-miR-7b-5p, mmu-mir-132, mmu-miR-19b-3p, mmu-miR-136-5p, mmu-miR-132-3p, mmu-miR-190a-5p, mmu-miR-340-5p, mmu-miR-17-5p, mmu-miR-24-3p, mmu-miR-219a-5p
